(S)-3,4-DCPG
Homo sapiens, Probes & Drugs

Targets (7):
- SLC6A4 (solute carrier family 6 member 4): biochemical pActivity 5.12
- GRM8 (glutamate metabotropic receptor 8): agonist; biochemical pActivity 7.5; cellular pActivity 7.51
- GRM1 (glutamate metabotropic receptor 1): biochemical pActivity 4.5
- DRD3 (dopamine receptor D3): biochemical pActivity 5.69
- SLC6A2 (solute carrier family 6 member 2): biochemical pActivity 5.12
- GRM4 (glutamate metabotropic receptor 4): agonist; biochemical pActivity 5.1; cellular pActivity 5.6
- GRM6 (glutamate metabotropic receptor 6): agonist; biochemical pActivity 5.4; cellular pActivity 5.5
